# Leigh disease

Organism: Caenorhabditis elegans
Source: Alliance of Genome Resources disease annotations
Evidence codes: IEA electronic annotation

A cytochrome-c oxidase deficiency disease characterized by progressive loss of mental and movement abilities. Symptoms usually begin between ages of three months and two years and include loss of appetite, vomiting, irritability and seizure activity.

Associated genes (17):
- atp-3 (Oligomycin sensitivity conferral protein): implicated via orthology, IEA based on ATP5 (Sce)
- cox-10 (Protoheme IX farnesyltransferase, mitochondrial): implicated via orthology, IEA based on COX10 (Sce)
- cox-15 (EOG090X04TT): implicated via orthology, IEA based on COX15 (Hsa)
- gas-1 (putative NADH dehydrogenase): implicated via orthology, IEA based on NDUFS2 (Hsa)
- lipt-1 (BPL/LPL catalytic domain-containing protein): implicated via orthology, IEA based on AIM22 (Sce), LIPT1 (Hsa)
- lpd-5 (NADH dehydrogenase): implicated via orthology, IEA based on NDUFS4 (Hsa), Ndufs4 (Mmu)
- lrpr-1 (Leucine Rich Pentatricopeptide Repeat homolog;RAP domain-containing protein): implicated via orthology, IEA based on LRPPRC (Hsa)
- mev-1 (Succinate dehydrogenase cytochrome b560 subunit, mitochondrial): implicated via orthology, IEA based on Sdhc (Mmu)
- mma-1 (Leucine-rich PPR motif-containing protein, mitochondrial): implicated via orthology, IEA based on Lrpprc2 (Dme)
- nduf-2.2 (Complex I-49kD): implicated via orthology, IEA based on NDUFS2 (Hsa)
- ndus-8 (putative NADH dehydrogenase): implicated via orthology, IEA based on ND-23 (Dme)
- rom-5 (rhomboid protease): implicated via orthology, IEA based on Parl (Mmu)
- sdha-1 (Succinate dehydrogenase): implicated via orthology, IEA based on SDH1 (Sce), SDHA (Hsa)
- sdha-2 (Succinate dehydrogenase): implicated via orthology, IEA based on SDH1 (Sce), SDHA (Hsa)
- sft-1 (SURF1-like protein): implicated via orthology, IEA based on SHY1 (Sce), SURF1 (Hsa), Surf1 (Dme), Surf1 (Mmu)
- sod-2 (Superoxide dismutase): implicated via orthology, IEA based on Sod2 (Mmu)
- sod-3 (Superoxide dismutase): implicated via orthology, IEA based on Sod2 (Mmu)

Further genes annotated to more specific terms (3):
F17H10.1, ech-7, ech-6

Identifier: DOID:3652
Synonyms: infantile Leigh disease; infantile necrotizing encephalomyelopathy; infantile subacute necrotizing encephalopathy; juvenile Leigh disease; juvenile subacute necrotizing encephalomyelopathy; juvenile subacute necrotizing encephalopathy
Parent terms: is a cytochrome-c oxidase deficiency disease; is a Pyruvate Metabolism, Inborn Errors; is a Metabolic Brain Diseases, Inborn
Child terms with annotated genes: mitochondrial short-chain enoyl-CoA hydratase 1 deficiency (2); 3-methylglutaconic aciduria with deafness, encephalopathy, and Leigh-like syndrome (1); French Canadian Leigh disease (2)
